Transcription factor: ETV4 (ETS variant transcription factor 4)
Species: Homo sapiens
Database: ChEA3 tissue library, all tissues
Content: genes co-expressed with the factor in samples of this tissue

Co-expressed genes (300):
GAPDHP40, GAPDHP52, GAPDHP15, GRPEL2P2, GAPDHP75, SPRY2, TMED10P2, TMED10P1, GAPDHP36, GAPDHP59, GAPDHP28, TAS2R63P, AC007016.3, GAPDHP39, GAPDHP67, RP11-347H15.2, AHSG, IGFBP1, RP11-378G13.2, GAPDHP64, DUSP9, EIF2S2, MRM1, GAPDHP21, BPIFB2,
GAPDHP61, RP11-293I14.2, OTUD6B, GAPDHP38, GAPDHP71, TAS2R19, GAPDHP73, GPC3, SLC35E4, GAPDHP2, GAPDHP69, ITIH2, SEMA4G, NSMCE2, AGT, FGFR4, NOTUM, GAPDHP44, ASGR1, UBE2K, MST1P2, POLR2C, TMEM161BP1, SERPINF2, S100A6,
DHRS2, PNO1, PIH1D1, SERPIND1, ITIH3, SLC67A2, SP5, SLC39A14, MATN3, ASGR2, APOB, KPTN, APOM, ADAT2, RNF26, LGALS3, NOMO1, RAB17, SLC22A31, ZNF491, ERAL1, HLF, GAPDHP42, ZHX1-C8orf76, AHCY,
RELN, SUV39H1, APOH, ELAVL1, F5, CLYBL, TF, F2, ACTR1B, COL27A1, ABCC2, SLCO4A1, SERPINA11, A2M, SLC13A5, CRLF1, AMBP, SERPINA5, GAPDHP1, PCSK9, GAPDHP63, PROC, EML4, GPT2, TRIM39,
SOAT2, CCDC183, YARS2, PYCR1, SLC17A9, PDIA6, ACTMAP, ISM2, TMED10, NUDT13, TEAD4, ZNF71, POFUT3, SERPINA7, RRBP1, FRAS1, GAPDHP62, AC005077.14, GPKOW, ACSS3, C5, SPRY4, LRP5, PDIA4, GAPDHP65,
NKD1, PRODH2, NOMO2, METTL8, SLC26A6, HMGA1, STX6, FREM1, TM9SF4, IGSF1, HSPD1, NR0B2, IGF2, PEG3, ACSL4, DQX1, C2, TRIM71, STAU1, FOXA3, DGKK, VTI1A, SEPHS1, PEX12, UGT2B10,
SNX5, EIF4G2, PLOD1, FKBP10, PPCDC, ACSL3, GPN2, RTKN, C8orf76, SMLR1, APOA2, C2orf72, POU5F1, VWCE, FGL1, IPO4, DHCR7, SEC23A, SLC39A7, ADGRG6, RPN2, CFI, MST1, GLDC, PIGZ,
MRPL19, ELP1, C4B_2, DGKG, EIF3C, ERBB3, C4A, POR, CP, AJUBA, P4HB, SLC5A6, HADHA, IGF2BP1, EPO, KANK1, TBC1D20, AK4, ALB, RCC2, SLC6A8, PAICS, LGALS3BP, C3, SMPD4,
PRMT5, GDF15, YIPF3, RAB7A, ALKBH1, PROS1, UBFD1, CBS, PLCXD1, DUSP6, BAG6, PCYT2, IGF2BP2, PANX1, RPS6KA3, FNTB, HMGA2, FAM151B, VRTN, TPX2, PPM1G, ASPSCR1, LGR5, WWC2, ZNF346,
COASY, ATIC, NIPSNAP1, AFP, PSAT1, NR5A1, ZMYND8, TUBG1, CSE1L, PLCG1, PSMD11, ARFGAP1, BMP4, SSC4D, CRYAA, SERPINA1, MOGS, SLC7A3, CDCA5, L1TD1, TRIM28, PHC1, PTBP1, GRPEL2, AGFG2,
TRIM15, FABP1, ALDH4A1, NEU4, EHBP1, ZSCAN10, RP11-903H12.5, TMEM181, VARS1, PTTG1IP, F11, ETV5, CYP2S1, TJP2, NT5DC2, MRPS27, RP11-404G16.2, CHPF, CBX2, C3orf18, STN1, HYAL1, RP11-159J3.1, SNTB1, CCT4,
TMEM41A, PIGL, TRIM24, TUBB, LMNB2, MMP15, KDELR1, PLK1, STX17, GMDS, CARHSP1, KIFC1, BFAR, CCT7, HYOU1, LRPPRC, ALDH18A1, MCM3, BSG, CYP2W1, GAPDH, SLC38A2, SPINDOC, SSRP1, HPN
